Set: Ventral medial nucleus of the thalamus
Species: Mus musculus (genes given as human orthologs)
Database: Harmonizome dataset Allen Brain Atlas Adult Mouse Brain Tissue Gene Expression Profiles
Set type: tissue
Association: gene-tissue associations by differential expression of gene across tissues
Measurement: gene expression by in situ hybridization

High expression (427):
IQCK, CRYBB3, GLIPR2, PHF20, VSIG8, AKR1C4, TBC1D14, SLC22A16, TIMM10B, LCN8, OAS2, ZNF558, FGF2, HYCC2, HAAO, FBXO48, IFI35, ARHGAP28, TEKTL1, GJB3, SLC15A5, GALNT5, PTK6, CDC25C, ST6GALNAC1,
FANCL, HSD17B14, IFNB1, RPL27, HSD17B1, MMP20, NAGS, MARCO, CYP17A1, MAGEE2, LMNTD2, CFAP251, VGLL1, UROS, OR14J1, SLC28A1, NEIL2, MAT1A, PLGRKT, LIG4, ALX4, WTAP, ILDR1, HIP1R, TM7SF2,
TLN2, LAMP2, AVPR1A, GHRL, REG4, OXNAD1, PGPEP1L, TBC1D25, NEB, TLR9, CCDC116, HEATR3, ZNF579, OR7A17, KCNJ2, SLC10A6, SLC8B1, SLC5A9, TMEM8B, CD3D, GPR4, NOX4, MYH13, RIPPLY2, MTHFS,
ZCCHC3, TNFSF13, NANOS3, CORO2A, TERB1, CAPRIN2, EFNA4, LIF, AKR1E2, CNKSR1, SPON1, RRAD, SLC40A1, OGG1, SYT9, ZNF707, SART1, YDJC, KCNJ12, CRELD1, APOBEC4, RHOC, PLPP4, IBA57, OPLAH,
FHDC1, FIGN, TMEM236, TFCP2L1, PARD6A, MRGBP, ANKRD22, CCDC191, ITGA2, XYLT2, FARP1, OR52J3, FAM185A, SIGLECL1, SUSD1, CD79B, ENTREP1, ZAP70, LYPD8, PEAK1, KAT14, SELP, FBXO36, SYDE2, ADAP2,
RCAN2, LCP2, SH3KBP1, DSG3, ABHD12B, CEACAM20, LGALS2, WFDC5, ITGAE, CCDC60, SECISBP2L, LEF1, ZPBP, ADARB2, LSM12, KLF6, PYCR2, LRTM2, SERPINA5, CCDC42, SH3D19, ZNF143, COL2A1, SPOCK3, ARSJ,
SIRT1, SERINC4, PCDHB3, RAB3C, CDK18, TET2, TH, CENPK, GDF11, CLCF1, ADGRF5, EFL1, MRGPRD, SDHAF3, RASL11A, ZCRB1, PRKCH, HUS1B, CRYBG1, PARP2, FRAS1, C1orf174, ANAPC7, YBEY, RNF220,
TOGARAM2, OVCH2, APOL6, TRIT1, GLI2, ZC2HC1B, VANGL1, RAPSN, IGF1R, YIPF7, PYY, SAMD5, AGRN, DDHD1, LRRC72, MOSPD2, TRPM5, GSS, CFAP107, DSG4, DPEP2, ALPI, AEBP1, GJC1, LBR,
SLC35E2B, FNIP2, ZNF423, FLNB, AMOTL1, CFDP1, GPAT2, ANKMY1, CACNA1B, MARS2, MIF4GD, EPHX3, DDAH1, CORIN, NANOS2, SLC29A1, PAXX, FGF16, ZMYND19, RBM27, CCDC158, SMPX, CCDC134, ACVR2B, CTSC,
STAT2, SHC1, NEURL2, HRH3, F2R, LCN12, KCNC2, ANKRD2, CHRNA9, NELL1, SPTLC2, CACNG4, CHD9, MAGOHB, USP35, SMIM23, DDX28, TSGA13, TMEM163, SNAPC5, LANCL3, DUS4L, GDPD5, TAF1, GUCA2A,
RAMP3, LTB4R, PUF60, GABRB2, ADARB1, GEMIN6, ACSS3, PGAP1, SPATA33, G2E3, SLC25A37, TMEM150A, RTTN, PMEL, GADL1, SOCS6, TBX19, ZBTB17, GPR12, SHD, CHAF1B, HMMR, MEOX2, TMOD2, FRYL,
UBL4B, IAH1, MGAT5B, GABBR2, GNGT1, PPARD, SQSTM1, MMP15, TTC19, ACTRT2, STX11, SCUBE2, ZNF217, ANKRD34C, MYLK4, RAB37, HCRT, IL1B, ATXN10, ZNF35, NOPCHAP1, PLCB4, ABRA, ERICH6B, TFEB,
STARD6, COX7A1, NALCN, B4GALT5, PEX13, PLA2R1, UPK3B, DCLRE1A, PPM1N, PPP2R5D, ADPGK, PTER, RASL12, RMDN2, MRPS9, CBX4, RIIAD1, SPESP1, IQCE, KDELR2, GADD45B, PTPN3, MDH1B, COLEC11, C1orf210,
WRAP73, SPSB2, ADGB, RAD50, TRDMT1, CDYL, SNORC, UTP14C, FPGS, FFAR2, SCN2B, PLEKHG1, SLC6A16, PRDX4, DPT, CCDC136, BCCIP, SEPTIN10, NCAPG2, MAPK1IP1L, SPIDR, EML1, TROAP, HTT, PGK1,
NR2C1, MARCHF3, SRPK3, CSF2RA, L1CAM, LENG9, LSM14B, BMPER, AGFG1, CCDC68, CES5A, ARL3, CACNA1C, RBBP9, UBE2Z, CLDN14, PLEKHA8, GAL3ST3, PTPN4, SLITRK3, TGM5, RIT1, MYO5A, PRSS37, WDR45,
SMIM20, GGA1, BOD1L1, CHRNA4, TOX3, BRF2, ABHD13, MIER2, MRPS28, ACSL4, ACTBL2, LRP2, RTN3, MB, ADAM21, NUDT18, SLC26A3, MEFV, ZDHHC11, GTF2IRD1, GRK5, IRF8, OR52B2, SPEM2, GABRA4,
SPACA4, ERO1B, S1PR3, COASY, AFAP1, IL9R, AVPI1, ALDH3B1, CLMN, MIEF2, SORCS3, NTNG1, SACK1E, SLA2, ANTXRL, ANKRD45, PASK, KLHL11, GNB3, PRDM9, PPARGC1A, C6orf163, FAM20C, CGAS, MIER3,
RUFY2, HSPE1

Low expression (336):
USB1, RBIS, IFNA4, OR6B1, PCDHGB7, FAM217A, UPK1B, SLC35D4, GDF9, CFI, ATP10B, NUFIP1, CASP8, PSMD12, ETFBKMT, PRRX1, AMPD1, NEIL3, HLTF, CXCR5, CFAP206, RSPO2, SHBG, STARD13, SLC22A25,
LRRC8E, GK5, KLF11, DPP3, GBP6, OLFM4, STARD8, RAB34, FREM1, KLHL27, GPX7, LPAR4, ZMYM1, SLAIN2, CCDC171, ACP3, PELI2, ARMC3, DTNA, SP110, BDKRB1, BEST2, VAMP7, MAML3, NIPA2,
TMEM135, LOC100652824, MED20, WDR27, PADI3, PAQR3, PHPT1, ZNF627, MEGF10, G6PC2, PDZRN3, RENBP, MCEMP1, HSPB1, APOB, CCL22, RILPL2, TTLL6, PABPN1L, BTK, MIDEAS, ENDOV, BARX1, C3, KRT32,
GPHB5, POLR2D, RTN4RL2, GUCA1B, GAB3, FDXACB1, GORASP1, MRGPRX1, SPO11, MAD2L1, S100A3, CSTPP1, IFT46, TSPAN31, TRIM33, MYO7A, XTBD1, EIF1AX, METTL24, RBPJ, GPR18, SEPTIN6, TMEM221, ASF1B, COMMD2,
MMD2, PIN4, SH2D4A, DEF6, PPP1R3B, C11orf65, CNOT4, MAN1C1, DND1, MYORG, ETFB, HES2, SNX17, NCF1, HPS4, CHST15, RASL11B, ACSM4, CKAP2L, EPHX1, TAAR2, MBNL3, YAE1, BCL9L, ECM2,
SLC9A9, RYR2, RBM47, NSMCE1, F2RL3, STYK1, DLGAP2, TKTL2, LAS1L, TTR, PANX3, EGFL6, SOCS4, OXA1L, MRPL24, CCDC121, GGT6, DPM2, COX17, IGFBP6, FAM228B, LAMTOR1, PDPN, CFL2, GLG1,
SP6, INSRR, TAAR6, RMND5B, HSD3B1, C2orf76, JAGN1, CIMIP4, ZNF282, TADA1, TICAM2, PCGF3, CENPN, CDH17, DNAH12, NT5C1A, GTSF1L, TMEM178A, POP5, MCOLN3, ZNF438, RBP1, TAMM41, ADGRA3, GRXCR2,
SF3B3, LZTFL1, C12orf42, FEM1A, AOX1, MRC2, ALOX12B, PDLIM4, CFAP65, GASK1B, ADAMTS20, SLC31A2, DPAGT1, SLC35G1, ZNF22, TG, FUNDC1, RETN, SMAD3, PIGC, PGGT1B, LRRIQ3, LIAT1, MDK, FIGNL1,
SNX4, ADTRP, PRDX6, TSR3, NEURL1, PRSS38, CFAP184, TOR1A, ACSM3, HAUS7, SPTLC3, CMTM7, AHDC1, OTOP1, NMU, MORC4, KRT76, BZW2, EFCAB6, KCNE2, MTHFD1L, WDHD1, ZC3H4, KDM5C, SLC25A18,
TMEM185B, KLHL42, CRTAM, GSTM5, MKRN2OS, GPAM, HTR3B, KIF9, SLC7A14, CD36, GSTM4, COP1, VWA3B, ZMIZ1, FAM178B, EIF3K, ACAT2, LARP7, NIFK, UBE2D2, ANKUB1, LRRC55, TM4SF4, SSMEM1, POLD3,
PKIB, ME2, BHLHE23, C8orf58, SLC5A6, FOXF1, TTC9B, C18orf54, DSE, CENPQ, KRT7, APOA2, PLEKHG5, CHIA, DIO3, MAP4K1, ANAPC13, DIAPH3, RWDD2B, PTBP3, PRMT2IP, NUDT22, LRRC30, PLAG1, QRICH1,
TLE3, TTN, C5AR1, FBXO40, GARIN5B, MMP21, CNDP1, COX16, PRELP, PDE6A, DHPS, ZG16, ATP2B3, STAC2, ADORA2B, THBD, CRISPLD1, PCLAF, TPPP2, GPSM3, OR1S1, ZNF780A, SLC5A7, ZFAND2B, ADAT2,
CIMAP1A, SLC44A5, MMP8, ARL5B, SDC4, SPAG8, RGS14, TRPC5, TRMT6, IPMK, CFAP58, PCSK5, CCDC14, WDR83, RAB43, CIC, KRTAP13-2, ULK1, MRPL44, RAPGEF4, CPLX4, UQCRQ, ECRG4, AIF1L, CHERP,
SNX11, AGFG2, CCR8, ASB10, CXorf66, SNRNP200, GAB2, IPO11, DNAH10, GMIP, HTRA1
